Idiopathic fibrosing alveolitis_Lung Tissue_GSE21369
Homo sapiens, Harmonizome dataset GEO Signatures of Differentially Expressed Genes for Diseases

Study: GSE21369
Link: http://www.ncbi.nlm.nih.gov/geo/query/acc.cgi?acc=GSE21369
Set type: disease perturbation
Association: gene-disease associations by differential expression of gene following disease perturbation
Measurement: gene expression by microarray

Increased expression (300):
FSCN3 OR5G1P P2RY4 NEGR1-IT1 GSC LINC00165 LOC100507073 TAS2R16 GAB4 INHA ADORA2A-AS1 SSX5 CNDP1 CRCT1 DRD4 CIB4 LOC441052 LOC340074 GSX2 DAZ3 SLC32A1 SH2D5 MED12L CRYBA4 FGF5
DEFB118 ACRV1 LINC00265 TSSK1B OR2C1 LOC100131662 TRPC7 NMBR NLRP11 CRHR2 TENT5D OR6A2 GPR101 GUCA2B GUCA1C NKX6-2 PPY2P LOC100996342 KIAA0509 VWA5B1 CPNE6 TAC3 ZNF549 C12orf56 KIAA1210
FLJ90680 LOC100130654 FERD3L UBQLN3 FETUB KRT31 CRHBP C11orf42 TEDDM1 LOC284240 KRT2 TAAR2 GABRD ASB17 CSRP3 LOC100507419 LINC00574 LOC340357 LOC284798 LOC148709 TMEM247 MAP1LC3B2 DUSP15 MLNR ACTN3
IL19 LMX1A PCA3 NPPC SRMS C15orf32 FLJ12825 UCP1 CATX-1 MRGPRX2 DUSP21 TCERG1L LBX1 LOC388456 CKM KRTAP4-6 KCNU1 HYAL6P ZC2HC1B BTN1A1 GRM6 PPEF1 LOC100129620 RDH12 KRT34
CNTNAP5 CTU1 KIAA1661 FGF16 OR14J1 ZAN LOC550113 UGT1A EFNA2 GC H2BC17 KCTD8 MC4R KIAA1654 POLRMTP1 KRTAP3-1 KIR3DS1 LHX3 LOC100507156 WFIKKN2 LOC283674 NOBOX OR51I1 ULBP1 HOXB1
LOC152274 STAU2-AS1 PSORS1C2 LOC727944 LOC100128843 NLRP6 SLC22A9 DLEU7-AS1 MEG9 VWA2 LOC100287951 LOC100132570 CECR7 R3HDML TDRD5 MYH13 FNDC7 GRIN2B LOC441601 DDI1 HTN3 SERPINA9 TCEANC2 B3GALT5 EWSAT1
OPN1SW IL1RAPL2 LOC100506851 PROZ SACK1B NPBWR2 BARHL1 ZBTB12 LINC00293 OK/SW-CL.36 GRIK1-AS2 MMP26 SOX5 RXFP2 PRM2 CETN1 SSTR4 POLR2M LOC497256 GRID1 PP12613 LECT2 KRTAP5-2 IGLON5 SLC7A13
L1CAM SHC2 LRIT1 TRIM42 FLJ31945 KRT33B RARS2 CCDC172 CCNYL2 ZIM3 ANKRD13A LOC284865 COA1 TLX3 FLJ30679 HCRTR2 SOHLH1 SCP2D1-AS1 SLC2A4 LINC00543 ABCC12 MUM1 FSHR CLRN1-AS1 SLC22A12
C1orf105 SPZ1 KIR2DS4 IFNA2 JPH3 SLIT2-IT1 SLC5A7 GOPC KRT18P38 ZNF664 ART5 LINC00471 DLG1-AS1 DNASE1L2 LOC100506379 MRGPRE MTCL3 GPR62 DNAJB8-AS1 TCEA1 CCKAR H4C10P EDDM3A CXXC1P1 STPG4
PPP1R12B RANBP3L FCGR1A PCDHGA3 LOC254028 DCD EDN2 ZPBP COMMD9 NSD3 GGN LRRC37BP1 LOC283693 USH1C CBLN1 KCNQ1OT1 MIRLET7BHG FOXE1 CKAP4 CCR9 C3orf85 LOC283737 ZNF551 PEX5L-AS2 ARHGAP1
APLF PADI4 UPK1A BASP1-AS1 TMEM272 TMPO-AS1 SLC22A8 OR5V1 OR10H2 AFM IDI2 LOC574538 FLJ32742 TAS2R10 TAS2R1 FAM167A-AS1 KLF12 AVPR1B RAET1E LOXHD1 PRR7 LOC100506142 OR12D2 SH3GL1P2 TAS2R41
LOC284294 FER1L6-AS1 UROC1 PPP3R2 SPATA31F2P LOC401220 OR1A1 SLIRP-OT1 PCDHB17P AGAP11 WNK4 OTOS MEPE GRK7 TEX13B OXT HMHB1 TREH FGF3 DDHD1 LOC613266 RPL7AP9 IQCF2 HDAC7 BTNL2

Decreased expression (300):
BRWD1-AS1, LOC285300, KRTAP9-8, OR10J1, DKFZp451B082, KLF14, NLRP5, CCR4, OR51M1, INS, LOC146513, PHOX2B, KRTAP1-5, HTR3B, CACNA1F, KRT71, LOC100508631, WNT1, LOC100132661, SLC22A13, LINC00299, NTSR2, OMP, PPBPP2, TGIF2LY,
LOC728805, ONECUT1, LINC00459, PSG2, UBE2DNL, CLRN3, HOXB13, IL21, TPPP2, SLC6A9, LOC100129175, YBX2, OR10H3, OR2J3, BMP10, LINC02873, GPX5, LIM2, ANTXRL, HTN1, NPVF, GPR15, LMAN1L, ADGRG4, MUC19,
GHRHR, LOC51145, LOC401442, LOC221946, FKSG29, KRTAP9-3, EMX2, LBP, IFNA21, LOC284263, BCAR4, HAND2, SLC17A3, FSCB, NPHS2, WWTR1-AS1, SCGB1D1, ZSCAN1, DGKI, HBBP1, GSC2, KRT82, OR5I1, CRB2, CFLAR-AS1,
LOC285500, KRTAP10-12, PGBDF, GAGE1, P2RY11, CRYBA1, RLBP1, GALR3, C20orf181, LINC00536, LOC647323, THEM5, KIR2DS3, ZNF154, TAAR5, KCNH5, JAKMIP2-AS1, PDZK1, RNASE11, SEZ6L, LOC100507461, GALR2, CELA1, ZNF865, KRT9,
TSPEAR-AS2, CNTF, GAL3ST3, LCN15, CADM2, CERS3, SOX14, EMID1, VWA7, OR8D2, CST11, FAM217A, LOC646484, CHRM4, SLC17A6, FGF14-IT1, C3orf22, NDST4, IL25, ELOVL2-AS1, PAQR9, LINC01553, AKAP17A, LINC00113, DKK4,
CLVS1, WDR7, ATP4A, IFNA10, LOC100130548, ADGRF2P, SERPINA4, LOC100506071, H3C1, CDC6, LOC100507140, ASPG, SATB2-AS1, IL27, OR10A3, NOX3, IZUMO1, LMX1B, MIR3936HG, TAS2R3, CECR3, CCDC27, ZNF852, TBX10, MC2R,
GNRH2, AUNIP, MCHR2, LINC00616, CACNA1B, LINC00589, OR5P2, SHANK1, KCNT1, HHIPL1, LOC221814, LINC02961, LINC00052, WFDC13, GPR83, CALB1, TSGA10IP, CHRNB4, LOC100507391, LOC339685, HEATR4, LOC100288181, LALBA, ITIH6, PAX2,
CPA2, PHOX2A, RAD51B, LOC400756, CYP8B1, MEFV, LINC00423, LOC153910, H3C3, LOC339166, TPO, PAGE5, CRABP1, ZACN, ANXA13, GLRB, MT4, HNF1A, KCNK2, SLC23A1, CYP3A43, ST7-OT4, SMG7-AS1, LINC02877, PCDHGA9,
ART1, PM20D1, CER1, SLC35F1, TTTY9A, LOC100996263, LOC253805, EPS8L3, LIN54, LINC01555, VPS45, LOC100131347, ERVW-1, DBIL5P2, GHSR, FLJ35816, PIP5K1A, HAND1, ZAR1, LINC00112, RLN3, H1-10-AS1, ZNF488, ASB3, ATOH7,
C8orf74, TTYH1, ZNF280A, POTEM, LOC100130268, NEUROG2, SLC22A5, LOC100506083, LOC100509814, LOC100506557, OR4D1, SH2D6, HSD3B1, HBZ, DEFB121, PTENP1, LIPF, DSCR4, ZFP42, SNAP91, TAS2R40, PCOLCE-AS1, OR7E2P, SRRM5, DGCR5,
B4GALNT4, TMEM178B, BCORL1, FAM170B, LHX2, TMPRSS11D, CLEC3A, HTR1D, FAM66D, KCNJ1, PAX4, LOC286121, NECAB1, ADAD1, LOC139061, KRT85, GPR31, LOC286058, MEP1A, FSIP1, C1QTNF4, C15orf62, LOC100130452, OR1A2, JAZF1-AS1,
CSN3, MED24, OPRPN, LOC100130741, LOC338667, PRODH2, ZNF736, ADRA1D, LINC00645, NHEG1, SSTR5-AS1, PATE2, LOC283745, IL9, TAS2R38, CNTFR, NMRK2, SLC30A8, GJD2, OK/SW-CL.58, LOC340581, TMEM225, ADAM20, TAS2R39, LOC340178
